Set: TFAP4
Species: Homo sapiens
Database: Harmonizome dataset JASPAR Predicted Human Transcription Factor Targets 2025
Description: transcription factor AP-4 (activating enhancer binding protein 4). Transcription factors of the basic helix-loop-helix-zipper (bHLH-ZIP) family contain a basic domain, which is used for DNA binding, and HLH and ZIP domains, which are used for oligomerization. Transcription factor AP4 activates both viral and cellular genes by binding to the symmetrical DNA sequence CAGCTG (Mermod et al., 1988 [PubMed 2833704]; Hu et al., 1990 [PubMed 2123466]).[supplied by OMIM, Jul 2009] (NCBI Entrez Gene Database, 7023)
Link: https://ncbi.nlm.nih.gov/gene/7023
Set type: transcription factor
Association: target gene-transcription factor associations predicted using known transcription factor binding site motifs
Measurement: association by computational motif search

Genes (2500):
H3C7, KRTAP4-4, KRTAP4-3, H4C15, KRTAP4-12, KRTAP5-7, KRTAP4-5, KRTAP4-2, KRTAP4-6, KRTAP4-1, SLC39A13-AS1, GRK1, KRTAP16-1, KRTAP2-2, KRTAP5-2, TBC1D3G, TBC1D3I, KRTAP2-3, DUT-AS1, H2BC4, LINC02893, KRTAP4-11, KRTAP4-8, KRTAP1-5, HSFX4,
PRAMEF26, KRTAP1-1, FAM25G, AKR1C1, KIAA0408, CCDC166, KRTAP9-3, TRIM49D2, HSFX3, COLEC12, SPANXA2, H2AC11, TNIP1, DMD, KRTAP1-3, PTBP1, KRTAP13-3, TMPRSS11F, PYDC5, CCDC27, PCDHA6, PHYHD1, KRTAP9-1, AGXT, FYCO1,
TMPRSS4, GUCA1ANB-GUCA1A, KRTAP4-9, SPC24, FAM187A, CEP295NL, DDC, PDE1A, HEPACAM2, RIPK2, SEC16B, OR2T5, CHURC1-FNTB, TMEM140, ASB6, CHORDC1, EPX, KRT34, SLC4A3, CYP4B1, MSANTD1, DNPEP, GYPE, CSNK2A3, VTA1,
MEFV, FCRLB, RAB33B, DLAT, SH3TC1, FMC1-LUC7L2, NAT8, PRSS58, ANKRD44, RGS18, SCGB1C2, KRTAP9-2, KRTAP9-7, BUB1B-PAK6, PDHX, TAS2R19, VMA21, LOC100996750, CXCR6, KRTAP9-4, CTSK, ORMDL3, LCE7A, PGAP1, ICE1,
PALD1, KCNMB3, MRGPRE, SPANXA1, ISY1-RAB43, OR10T2, ANXA8L1, SPRTN, ZBTB47, H3C13, TSPY10, LILRA6, PRPF18, AKR1B10, RGS8, NANOS3, OR52A1, FMO4, TMOD1, SERPINA9, ATXN7L2, RNF186, NTNG2, ADM5, ZNF85,
CCDC54, LMTK2, VCX3B, AOC1, RASL11B, SYNM, ATP6V1G2, KLK14, SLITRK5, HTN1, CLEC4M, SLAMF9, KCNK16, TRPM1, DPEP1, SCFD2, SUN3, FXYD2, CH25H, TAF11L2, HNF1A, CEACAM21, MYMK, SFTPA2, HNRNPCL4,
PRSS37, SNTG1, TESPA1, THBS1, RNASE7, AKR1C3, FOXR2, SH3BP5, KLK1, KRT33B, KRT85, BRSK2, UGT1A1, RNF133, SMTNL2, CYP1B1, TAAR5, CRB3, HBS1L, ZNF778, KRTAP12-1, ADH7, SDR42E1, CRIPT, TEK,
ANGEL1, KRTAP9-9, RGL4, ZNF431, SYNGR3, NAALADL2, SPANXN5, KRTAP3-2, UGT2B15, GGT5, MEP1A, E2F6, OR51E2, OR51C1, SPTLC3, STAP1, DUS4L-BCAP29, CXCL11, GET4, GAGE12B, LINC02762, MPZ, CRYZ, KCNG4, YPEL5,
HSFX1, CTCF, FILIP1, PI15, RGPD1, OR7G1, ARTN, AMY1C, CRY2, PAM16, TCEAL6, SLC1A6, MPG, ANKRD37, IFNA13, TMEM51, GAL3ST1, CYP4A11, HSPB2, SEC22B, IL17RB, LRTM1, IFNA2, KCNJ5, PROC,
ALG1L2, SULF2, SLC4A1, TBC1D3, TBC1D3B, GFRA4, FFAR3, TAC4, IL17F, SLC25A3, SUB1, GALNT18, PCDHB1, KRTAP29-1, SCAPER, CALCOCO1, TECPR2, CINP, OR7C1, MOCS2, C1QTNF9B, REP15, OOSP4B, HOMER2, PSG11,
SCYGR1, TAFAZZIN, SMIM31, ZP2, HID1, BRCA2, ACKR4, DNAH8, TBC1D3K, TBC1D3E, PCNX4, GYPB, COLQ, CACHD1, RNASE12, SERTM2, SMIM19, CYB5R5, KRTAP5-11, CD180, MIS12, P2RY6, HSD11B1, FAM187B, SLC10A5,
SLC22A24, SLC4A8, TMEM81, DAPK2, EDN3, KCNA2, KRTAP9-6, IL22, MTMR9, PLA2G2A, VCX, PDZD2, LMO2, MAGED4, OR8S1, TRIM6-TRIM34, PSG9, DDI2, ARL6IP4, GRIPAP1, PLCXD1, PPAN-P2RY11, SPMIP5, CYP27A1, TRIML1,
MC3R, CRIPTO3, NANOS1, SYT12, AQP2, SCHIP1, ATP6V0B, DEFA6, OOSP4A, LRP12, DUS2, BDNF, SMOC2, YARS2, OR9I1, KRT39, TMEM234, KRT33A, PROP1, OR52E6, RASSF3, GARIN1A, ZBED1, LIMD1, OR2AJ1,
VIT, FAM236C, CAPN11, TBC1D3L, MRAS, IFNA5, RAB18, ITGBL1, MIPEP, RNASE1, NACA2, CLDN18, GNG14, ISG20, SLC19A1, WFDC3, DNTTIP1, SCGB1D4, PSG8, GMNN, NUGGC, S100A2, SELENOP, OR14K1, SAA2,
FAM184A, JAKMIP2, IFNB1, NXPE3, TMEM236, SACK1A, ATP5PB, IQCJ-SCHIP1, KLHL38, GKN1, PMPCB, FAM170B, TSLIG3B, VXN, PADI1, REXO2, TRMU, RSAD1, N4BP1, ATAT1, DOK3, POLA1, FBXO25, ASB14, PTP4A1,
SPADH, TTC8, TCAP, OR51A2, SLC22A25, KCNK18, CD3E, OR8B3, CKMT1A, CKMT1B, CXCL10, NLRC4, SPEF1, PRSS38, VN1R5, FGFRL1, LRRC8D, SRMS, DDO, SPATA17, NPSR1, TYW3, INPP1, TAF11L7, PADI6,
KRTAP5-4, GOSR1, SPDYC, DGCR6L, BRDT, POLK, SDCBP2, SMC6, XCL2, RSPO1, MMP26, CLPS, KRT80, PTGDR2, MMACHC, KREMEN1, GNAT3, DNM1, CHRND, MYOM1, MYADML2, DDTL, NME9, VNN2, KLHDC4,
ARMH2, NBPF4, FARP1, PTRH2, KRTAP5-1, CCDC200, RPF1, GEMIN8, MAPRE2, ANO3, DEUP1, CDH19, CSNK1A1L, CFAP107, RNF14, PTP4A3, DYDC2, KRTAP13-2, EPN3, ARL11, DCANP1, JCAD, ACCSL, UCN2, GCC1,
ZP4, ITGB1BP2, MROH7, CYP1A2, KRTAP1-4, CLSPN, FOLR2, PLEK, PVALEF, SERPINB12, LRRC14B, MEAK7, HSD3B2, CFHR3, KLHL36, C1QA, LIFR, JAM2, CNPY3, MMP12, MPP2, APOBR, ZCCHC12, ZSCAN16, PPP1R17,
CHLSN, FCN1, PAMR1, SLC1A7, DEFB115, CAPN8, OR4X1, ALDOB, DRC11L, STK4, CADPS, SAXO5, PRRX1, UROD, POLR1A, SH3BGRL, HMGN5, COL22A1, TADA2B, KRTAP12-2, CDH17, USP4, KRTAP23-1, PLS1, SRRM1,
STAMBPL1, CYP2C18, PDPK1, DUSP13B, TRIM27, TRIM10, ABI3BP, BHLHE41, IMPDH2, DEPDC1B, SPAG6, APOL2, STS, PRIM2, TRIM22, DNAH7, P2RX5, GDI2, CEP152, EFCAB8, MACC1, CD48, LLGL1, NRAS, CSTF2T,
ST6GALNAC6, SLC22A2, EOGT, PRAMEF6, B3GALT5, ALPG, RNF11, CRACR2A, CD96, TSTD1, TNPO1, POLG2, MYH4, SPIRE2, PDE8B, HNRNPA1L3, OR2H1, OR11A1, AKNA, SLC22A12, CLXN, OR11L1, JAML, RNF138, ZNF723,
TRMT9B, MINDY4, AQP3, PDIA2, KRTAP19-7, MINAR2, GTPBP8, ANK2, NCBP2L, PMM2, CFAP299, H2AC4, DUSP28, MUCL1, SBF1, RPS4X, TARP, ATF3, EPS8L3, MBL2, SIRPA, PPEF1, CCDC112, NXNL1, SUMO4,
KRTAP19-2, TAF11L12, RAMACL, ZAR1L, MRPL37, ARF6, CTSS, ZNF358, PIGF, ABCD2, HECA, DIRAS2, C1S, NUDT19, KDM6B, CPA4, BDH1, LCK, SEPSECS, CTSH, DIRAS3, AKAP6, PLPP6, SPATA13, OR4Q3,
NEB, CILP, SLC71A1, MED8, CCL24, OR5AU1, TFR2, LIMA1, FAM216B, PTPRC, RGS9BP, TRIM40, ERMN, HTR5A, GLRX5, TEX51, RHOU, DNAH9, TSPAN19, LRRIQ1, OPN3, MAGEA11, FABP4, PLBD2, ARHGAP9,
OR8G3, CPLX4, IFITM2, ERCC4, REELD1, OSBPL2, IFNA21, XRCC4, PCARE, NME7, SPRR1A, SLCO2B1, IFT43, INSC, RTP2, MRLN, DGKB, MAPK14, ACRV1, FUT4, MUCL3, OR52N2, SNX20, GPNMB, RBPJ,
PNKD, DDX17, UFD1, PLCH2, SCARB1, PLAC8L1, NLRP9, STUB1, LYZL6, PRR5L, CPSF6, LIPF, UBA5, USH2A, MS4A7, MS4A14, SERPINA3, IDH3B, HIF1AN, FSTL5, GNB5, TRIB3, PHYHIP, UTP6, UTP15,
SLC26A3, CATSPERB, PLGRKT, GTF2H2C, VGLL1, KRTAP19-6, PGPEP1L, PRDX5, OR2G2, LY6E, CCL11, STATH, IRF7, DLGAP3, NMUR2, PGC, KLRK1, SYVN1, SLC30A10, SCGB3A2, CMSS1, ANKFN1, TAB3, NPRL2, TAAR6,
DKK2, DIDO1, SLC38A1, GNRH1, CDC14A, MARCO, WDR73, LRRC74A, TPM3, SFTPB, FUZ, PM20D1, TRIM31, ASIC2, NRG1, SCYGR5, CASP8, SORBS2, CHIA, CTSV, LRRC53, RAD51D, FNDC8, SPANXD, PGLYRP4,
IFNA16, CNTN1, IQCF2, LACTBL1, SSR4, UBAP1L, ANKRD22, PRR7, ASIC1, CELA1, RHOJ, NFIA, TRIM59, ASIC4, VWA5B1, ZNF317, OR5AC2, WNT16, FAM228A, CLCNKA, ODF1, IFIT1B, AMTN, OR5P3, IFNA17,
TMEM52B, OR8D4, KLHL20, DUS4L, FAR1, CPA2, DCBLD1, FBN2, FGFBP2, KRTAP19-3, PHLDB2, FGF7, CLIC3, MYL10, SEMG1, CCDC141, KRTAP20-3, RNF225, FTSJ3, RAB7A, FLNA, NPRL3, LRRC30, CABP4, AQP6,
KRTAP10-1, IL12B, ELOF1, HJV, AOC3, KRTAP10-11, WIPF2, RETNLB, PROM2, ACOT9, SULT2B1, LRRN4CL, SUCO, MPO, PBXIP1, MTM1, USP5, KIF5A, KRT84, RANBP1, SLC47A2, ERG28, CEACAM19, HOOK3, EIF6,
GMCL2, HECTD3, TSPAN16, PAPLN, LGMN, AZIN2, UBQLN3, CUZD1, SARM1, FBXL15, CPEB4, FAHD2A, SLC46A3, MEOX1, SEC13, STON1-GTF2A1L, NABP1, ACSS3, NUP50, FAM229B, ZNF80, STAC3, FAM89B, RGS21, RNF2,
GABARAP, SLF2, NOTCH2, ZBP1, SMPDL3A, CAPN10, UBL4A, KLHL31, MS4A12, SPINK9, CUL4A, SLC2A7, DDX19B, AARS1, ZNF138, LCA5, CTAGE8, CD163L1, LRRC17, CLIP4, TUBA3D, USP48, LSM14A, SEC14L3, AURKAIP1,
TFAP4, AFTPH, SIGLECL1, ENTHD1, SLC38A6, TRMT5, GPX8, FABP5, LMO7, CERCAM, NHSL3, NXT1, AOC2, TSPAN32, KRTAP24-1, PLAAT4, SLC6A4, CALU, CHRM5, TMEM154, RUFY4, HOATZ, ZNF157, LRRC43, OSR1,
ZNF683, NLGN4X, UQCC2, HHLA1, MLF1, ARMCX5-GPRASP2, OR7G3, NTMT1, LOC107985101, LHFPL5, OR7A5, SPRY3, PKD2L1, FGL2, YWHAQ, MS4A10, OR5P2, SYCE1, FBN1, ZCWPW2, TMA16, DUXB, MPP7, ACSM2B, TAL2,
KLC3, ZPR1, SLC2A11, TLE4, RCAN3, OR4F15, PARP9, KPRP, ZSCAN29, EFEMP1, ADAR, OPN1MW3, ARHGAP44, THRSP, ZNF475, ZNF804B, APOE, PGBD1, ZWINT, MYOC, TGFBI, TYRO3, CCDC47, RAB43, CHODL,
ANKRD13A, DDX11, CEP164, TOR3A, SYT14, PKIA, SLC48A1, IFNA6, PUDP, GOLPH3L, SLC7A6OS, PRMT7, CEP76, KRTAP10-8, VDAC2, HSD3B7, EPB42, NUDT15, SUCLA2, AIMP1, BTBD17, OR52K1, TSPAN33, BFSP2, IL22RA2,
DMAP1, UNC5CL, JAKMIP3, MAPK13, SCGB1D1, THEMIS, PRELID2, PRSS53, IRF2, ABCF1, OCSTAMP, CPED1, COX6A2, HLA-DQB2, LHFPL3, LHFPL2, SSC4D, REEP2, SMARCB1, GORASP2, CFHR4, HTN3, WDR7, SPARC, MICOS10,
CKMT2, AMY1B, TMEM67, EFNA3, PISD, DPM2, PPP2R3B, PTK7, ADGRG1, SMARCA2, EGFL7, INMT, SLC44A5, CLEC9A, DKK4, KIF18A, METTL15, OR4C45, PTPN1, TEX55, LPAR6, VASH1, CSNK2A2, PLCB2, CASP2,
HSPA2, PLRG1, HRNR, DNAAF19, SMC5, CNKSR1, RAB6D, ZNF474, NLRP6, ATP8A1, FOXD4L5, SZT2, TNRC6A, NKIRAS2, NR1D1, COQ8A, AMY1A, OR2B8, TMEM100, GNA15, NLRP2B, CCL17, RPL10L, SLC38A9, UGT2B10,
GABPA, OR2I1, HTR1B, FOXB1, TMEM117, SLC22A11, PDS5B, ZMYND10, SYT8, PPM1A, RBMY1D, FBXO40, TYW1, RAET1G, HTR4, KCNRG, PALMD, FANCC, FGF1, ZIC1, CEP135, TBL1XR1, HEPN1, NT5E, HPS1,
TAGLN3, AMPD1, IDI2, MINDY1, PRUNE1, OR1A2, XKR3, INS, SH2B2, XAGE1A, SLC24A4, LEFTY2, HDX, TOX4, FGG, PCDHGB6, TIMM50, POLR1D, LRRN3, SYNPR, KLHL9, GLRB, OR8B4, TP53RK, EFTUD2,
TRIM5, DHRS7C, COPS7A, DMKN, BASP1, H2AB2, ATP6V1B1, S100A7A, LY96, OR4M2B, TUBAL3, SPINT4, BLOC1S3, KRT36, MTMR7, SMOX, SLC6A16, BLZF1, DEFB134, FREM1, TAS2R5, BCHE, DCLRE1B, UQCC4, ENPEP,
SARS1, IL33R, IL18R1, PXDNL, NAPSA, MPV17, DNTT, ANKDD1B, OR11H6, RAD51AP2, POU1F1, DHRSX, CREB3L1, FOLH1, CD68, TACR1, REM2, GPATCH2L, ARFRP1, FIBCD1, AHCYL1, TMT1B, ZCCHC13, MAP1LC3A, PABPN1,
IL17REL, TTR, GRAP, DEFB107B, NRIP3, SPATA9, DDX56, ELAC1, ADAMTS12, AGAP9, HNRNPA3, IPO5, ACTL7A, OR51V1, SNTN, NDST3, IL3RA, LONRF3, ELP3, ESYT3, OR2F1, SLAMF7, FGGY, ASB9, LINC02610,
DEFB106A, IFRD1, WFDC12, GPR151, SPRR4, PSG3, OXER1, CELA3A, HAL, GPHRA, GBP2, TNNC1, HPCAL1, AKAP4, SLC7A11, SERINC4, WNT5A, CENPS-CORT, CD1C, CCL4, RIN2, APOL3, THSD4, CHRNB1, ATP5MGL,
GPR45, GRPR, OR5D3, P2RY8, JPT1, SLC35A1, ADGRL2, SH2D3C, CR2, SEPTIN8, MRPL43, RAB26, MIURF, MOGAT2, OR2L8, CIBAR1, ZFHX3, SCPEP1, HIPK3, ZACN, TEX44, DNAAF3, SCOC, ADGRE2, EEF1AKMT4-ECE2,
ECT2L, FAM124B, PDLIM5, OR52R1, POLR2F, AK1, TSPOAP1, GSDMB, MYBPC1, AUP1, HTRA2, ECRG4, NPIPB5, TAAR1, RGS14, DIAPH2, ACSM6, SPACA3, NUDT17, USP17L2, USP17L7, POLGARF, PGAP4, RPE65, MAP4K5,
APPL1, PLET1, PTGES2, OR2H2, SRPX2, IL2, PCNX1, SIMC1, CYB5D2, EPC2, DAZL, SPATA31E1, C1RL, OR52E4, CMTR1, KCNE4, MUC2, SCN8A, SLC16A10, BOLA2B, DSCC1, DEFB104B, MRPL50, PRKCH, IMPG1,
TLR3, PIWIL4, MUC22, NCAPG, IGFN1, HSD17B4, MLYCD, PRSS56, SLC6A2, RPL4, BCL6, PPL, RTL3, TMEM209, ZNF614, BPIFB4, SCN2A, UQCC6, URB2, BORCS7, PRR20E, SNRPD2, EPS8L1, MBD3L4, KCNQ5,
ZNF658, LRRC19, KTN1, CBY3, TGM4, OR8I2, CD200R1L, CPE, OR5D13, MS4A2, ZNF594, TM4SF1, OR4E2, RGS20, UGT1A4, CYP2C9, STX11, CDH18, CCR5AS, C1R, FSHB, APOC2, HEXIM2, FEM1B, GTSF1L,
TRAF3IP3, IQCJ, LIPC, LILRB1, TEX26, TCIM, IDH1, MORN3, OR8B8, DCLK2, PRB4, PSTPIP1, RCC2, SULT1C4, GPRC6A, MRPS31, LYPD6B, SCNN1B, SIDT1, PROK1, PTPMT1, TUBD1, MX2, SPAG16, RIPOR3,
FAM90A17, LYG2, PSG5, KLHL8, CDH26, CFI, IL18RAP, DEFA4, DCAF15, ACD, NOTCH4, OR2T34, NOMO3, NOMO1, KRTAP5-10, TCAIM, SMC3, NAALAD2, NUBPL, CYP19A1, KRTAP21-1, RHOH, TMTC3, CLK4, DTX3L,
CXXC5, SLC22A13, ZFYVE16, KCNK2, ARMC12, ZNF800, PCDHB10, PMM1, GULP1, OR6N2, NUDT7, GRID2, HS3ST3B1, MMRN1, TMEM202, LRIT2, IGSF9, POTEB3, GRIFIN, OR13J1, COX8A, PLOD2, INSL5, WFDC6, SERPINA2,
CDADC1, GALNT5, KRTAP9-8, EMCN, ASDURF, GALNT8, CLCA4, GRAMD2B, RAPGEFL1, MYADM, UTP4, HHIP, IFNA4, PRPS1L1, CD81, LYZL2, OR1I1, SIRAL1, FOXN1, SLC25A5, ZNF654, IFNA10, RAB10, CEP290, SERINC2,
TLR7, NACAD, MAT1A, PRAMEF1, OR11H7, MLPH, CABP7, ALKBH8, RBL1, THEM5, C2CD2L, SRSF5, OR52E2, KCNJ2, MS4A5, ZNF479, EXOSC8, TSHB, OR51F1, TRIM26, CSF2RA, LDB3, DMXL1, POLR2M, GC,
SPAG8, ZNF621, ERLN, ADPGK, RNF4, SYNRG, CYP4A22, MDM2, ASAH2, RARB, CACNA1A, POMZP3, ZCWPW1, CSF3, TBX22, ANKRD46, ADIPOR2, OAZ3, EDEM2, GSTT2, STYXL2, KRTAP10-3, RBAK-RBAKDN, MYO7A, VWF,
PIGV, PM20D2, DEFB113, NBEA, RERE, SPATA31G1, RRP36, PDSS2, KRT83, NPIPB9, FAM180B, B3GNT8, ORC4, WBP4, ELSPBP1, EIF4EBP3, GUCY2F, CPHXL, NDST4, OR6J1, CLN8, DMGDH, BCL11B, TUBA3E, ELK4,
SACS, SEPTIN4, LAYN, PDZK1, SLA2, RSAD2, LRRC74B, SRD5A3, F8A1, F8A2, LY86, PSG4, RIOX2, SVOP, SEZ6L2, CCDC69, NEDD8, NEDD8-MDP1, PLCD4, CD1B, ALPK1, PRKAR1A, SRRM5, DCDC2B, CYP24A1,
LZTFL1, MINDY3, APOL1, SSUH2, EVC2, TMEM205, SOHLH1, KCNA4, DSPP, TMIGD1, SMOC1, TANK, SLC35F6, CENPA, HOXC12, CDC42SE1, LRRC10B, MTNR1B, SLC12A6, NR4A3, LY6G5C, NOLC1, FASTKD5, RNF223, HTR3A,
PDZD11, CCNDBP1, RPS6KA1, ARID4A, SLFN12, TAF11L9, TAF11L10, DNAH1, SDF4, TTC9, FOXD1, HIP1R, SLC35G4, RBM8A, GJB4, CNRIP1, ARL6IP5, FGF12, DNAJC15, NDNF, TMCO5A, CFAP161, ZBTB6, PDE4DIP, SCYGR3,
DOP1A, FAM47E-STBD1, ZMAT3, RSL1D1, SEMG2, RCCD1, XIRP2, STK36, RNF25, RNF121, UBA7, OR9A2, PEX12, KHDC1L, SLC44A1, SOX4, KRT35, CFAP100, SLC9C2, GRIA2, CCN2, NPIPB8, NPM2, FOXD4L4, GLYATL1,
CAMK2A, PABPN1L, IL31RA, ABCA13, SRGAP2, REG4, DNAJC18, P2RY14, ADGRA2, SLC25A18, CRPPA, ANKRD55, CFH, MRPS18A, OR4D2, CCDC169-SOHLH2, ANGPT4, H2BC5, STIM1, AEBP2, SNX31, NRXN3, KIAA0232, FIGN, SSU72L4,
OR2AG2, RGPD5, AHNAK, VPS33A, SPINK7, RNASE3, PERM1, ECM1, CD209, COMMD4, CLPB, DUSP12, UBE2L3, KRTAP21-2, MRI1, NMRAL1, SLC16A5, IL12RB1, PITX2, CASC3, BTNL8, H3-7, TRIP4, RBMXL2, KRABD2,
AKAP13, SLC26A6, GREM1, LGALS7B, TUBE1, UBL5, FBXL12, CTRB1, SPAAR, USP3, NEIL2, MOGAT1, P2RX6, GPR20, DXO, PLA2G2F, C1QTNF1, ARHGAP45, GAN, TTC29, MDM4, NAA30, DACH1, SGCZ, SSU72L1,
NAA20, TSPAN6, UPB1, LTB4R2, SGTA, CD79A, SHQ1, PARVA, GBP5, CHUK, STK24, OR8H2, SPIC, RAB7B, SQOR, CHST7, NUP35, B4GALT3, ZNF513, CSF1R, CNGB3, UCMA, LPL, GIMAP1, GIMAP1-GIMAP5,
TAS2R30, FAM240A, OR9Q1, NGLY1, KIF21A, KCNC1, KRT9, MBTPS2, DAB2, CYTH4, FRK, CRYL1, PDE4C, SP140, UPK3BL1, RPS21-DT, A3GALT2, SGCA, TJP2, CCL7, POLD1, KRTAP13-1, TMEM94, GALP, PSEN1,
CCDC182, REM1, MGST1, INHBA, CMC1, OR2W3, PCP4L1, CEND1, ARHGEF6, DBH, ATF7IP2, BBX, TAF11L3, HLA-DOB, GMEB2, KPNA7, AGAP5, TACC1, PRAMEF5, RPIA, PRAMEF19, NDUFA1, RNF113A, TXNDC12, TBPL2,
ACACB, SNAPC5, POU2F3, PDE7B, KRT26, NEK1, ABCE1, TRRAP, TNFRSF18, NCR2, OLFM3, RETREG1, SYTL1, SLC51B, NDUFB9, IFNAR2, SEMA3E, ZNG1A, GPA33, THY1, ETFDH, ZNF575, OR9K2, AEN, RNF181,
QPRT, ALLC, P2RX3, ZMAT2, TAF1, ATP1A4, DEK, ALDOC, DEFB124, CNTN4, ADAMTS13, PPM1F, ATG13, PPM1D, CCER2, KCNAB1, CTXN3, RNF144B, BTF3L4, SLC6A13, IL17D, OR1J4, SPDYE3, PRR15L, CHMP4B,
LRFN4, DLC1, OR51G2, MC2R, DEFB123, XKR6, NT5DC3, PCK1, LILRA4, SYNJ2, EEF1A2, MOSMO, TXLNA, CRYBA4, SMCO3, PTPN23, TEX38, SPOP, BPIFA2, MCCC1, COMMD7, PELI3, IFI44L, HNRNPA1L2, ZNG1B,
ANKRD42, KCNH6, CD7, ATP6V1E1, BCL2A1, TXNL1, STXBP1, NIBAN2, ATP5MC1, DYRK4, PEF1, CCDC28B, HSPA14, MSANTD7, OR4F3, MUL1, SYT4, LTBP4, PKP1, OR52E1, SLC5A11, PLAC8, MAF1, CLDN4, ITIH3,
SMR3A, BTG4, KCTD11, SYF2, CDH23, LRRC31, IGSF6, LAPTM5, RNASE9, SOX9, TBCA, SRARP, ARL8B, KCNJ15, ZNF543, ARMH4, TLR10, GNG10, TAF9B, SC5D, LTF, SLC29A4, FILIP1L, RAPSN, MAGI2,
ATP2A2, VCF2, CES4A, TPSG1, MEIG1, RC3H1, FAM47A, FSCB, PCDHGA3, CD2, ACTL8, ANAPC10, GPX7, MAP7, ZNF93, WDR76, ODF4, RSPH14, SLC9A5, PGAM4, VBP1, PLK1, FBXO10, TLCD5, RAB9B,
RCSD1, DCAF8L2, SFTPA1, STAT5A, SNX30, OAS3, ERC2, PLCG2, OR1E2, H2AP, CALB2, CASP12, ERICH6B, TGIF2LY, SRFBP1, TIGAR, OR56B1, BCR, LPP, HEATR9, LRRC34, TRPV4, HMCES, PPOX, PYHIN1,
RTN4, PROKR1, FERMT1, RPL41, SEC24C, REG3G, KCNE5, DUSP3, STX18, ZBED3, KRTAP10-5, CAND1, GPR52, GGPS1, PCDH18, TFG, EHHADH, TEKT5, KRTAP13-4, RXFP3, POLI, FAH, DYM, ADGRE5, CMTM8,
RBM43, SLC14A1, ECSCR, HLA-DQA1, SMIM42, RNF7, KLC4, OR2V2, ACR, KPTN, ARHGAP29, SNRNP35, ANKRD66, ERO1B, ITGA3, PRLR, EFCAB7, FAM161A, SMYD1, PRAMEF11, PRAMEF4, B3GNT2, BAALC, APOBEC4, OSBPL10,
GEMIN4, OR10X1, A1BG, POM121C, RBM7, RNF113B, RNF128, OR51G1, TEX261, ZNF831, PEPD, ARL2, PATE1, NANOS2, FAM20C, CHRNA2, ERICH4, CLEC4C, BTNL3, MED4, CCDC33, GGA2, CRK, ADAD2, PPP1R3B,
ANXA9, SMIM44, GDF2, DCDC2C, USP39, ZEB1, SPINK14, CHRFAM7A, PKMYT1, RPS13, WDR5, H2AC6, MYOT, CLEC4D, SLC9B2, IGSF11, TSR2, LVRN, FABP1, AKR1C4, SLC27A5, KRTAP27-1, LCN2, CD72, ALG13,
BSND, KIAA1143, NAA11, CCR5, STX7, COX15, AP2B1, PRR23E, CCDC154, LYST, FRG2C, TPST1, KCNJ9, CLEC20A, YIPF1, MUSK, AS3MT, TNKS, IGSF23, MKRN2OS, NPY4R2, CAMLG, NDUFAF1, INS-IGF2, KIN,
PIN4, USP30, TINAGL1, GPR162, TATDN1, CNBD1, VPREB1, SPRYD3, OR11H4, NANOGP8, CSRP1, ALPK2, ZFYVE26, OR10P1, OR9A4, GNPDA1, NSRP1, DTX3, PLA1A, CLCN3, B3GALT2, OR10V1, OPCML, NPIPB3, NPIPB4,
COPZ1, RDH13, IL7R, APOC1, RETSAT, PPP3CC, TAFA1, XYLT2, CUL1, TMEM63C, CD163, MYCBP2, PLGLB2, CRYM, GPD1, OGT, PFKFB2, PVALB, DPEP3, FCRL6, PODN, NAV3, PDE6G, SERPINA12, KIAA1586,
CRAT, CLEC10A, CDH10, MCFD2, SLCO1B3-SLCO1B7, TSPYL4, TDRD15, CPZ, VARS2, PICK1, TAFA2, SLC7A13, AIG1, PJA1, BRMS1L, CRNN, AMPD2, HTATIP2, EYS, DOK7, BLCAP, SULT6B1, MFNG, MRPL30, MTR,
PPP1CA, GCNT3, TMEM186, REEP3, ERVFRD-1, CCDC86, UGT1A5, HBQ1, FPGT-TNNI3K, PCSK1, ACACA, TADA2A, SNX19, CCKAR, SNRNP48, MYNN, GNRH2, OR5AP2, SIRAL2, OR2S2, EDA, CHST8, TBKBP1, GPAT3, TLX1,
MT1HL1, PTPRF, COPS2, CHEK1, CYP4X1, NLRP8, PRAMEF9, HSD17B1, UGT3A2, MIEN1, FPR3, CD22, CLRN1, ASPDH, JOSD2, SCART1, KLF18, INHBC, ASB10, BCL7A, CCDC148, PKP4, ATOH8, EZHIP, OR1R1,
OR6C4, CFAP73, ADRA1A, TFF1, SGCG, NPIPA6, NDUFC1, SERP1, LOC124905743, OR6C70, KLK15, WNT8A, MROH2A, PEX5, UBE2V1, PMEPA1, SCO2, ACTR3B, RUBCN, ERICH5, TAB2, UXT, EPCIP, RAB3A, MARCHF7,
ANTXR2, GRM1, ST18, TFDP2, PPARA, EXD1, RAB12, RER1, CELA3B, GAGE10, IQCN, MOCS1, GLYATL2, RHOF, DDX24, GPR158, IFI27L1, EDNRA, ITGB3, TCHH, CCDC9, PRSS50, HLA-DQA2, GML, IFNAR2-IL10RB,
ANKRD42-DT, MPIG6B, PIKFYVE, PNLIP, LRRC8B, DIPK1B, NXPE2, ZNRF1, PHACTR1, SLC16A9, F8, CNDP1, ADIG, KIF15, GNE, CXCL17, TCEAL2, NSG2, NPC1L1, SYT9, OR1J1, KCNV2, SUMF2, OAS1, CYP2A7,
PEX14, ZIK1, SLC25A52, HYPK, TXK, PHKG1, MTA1, RPS6KC1, NFE2L1, SEPTIN14, CNTF, PI3, CCDC187, LRRC71, LCE3B, CLCF1, AIFM2, OR2A42, GSTO1, RNF123, KANSL1, TATDN3, RBM17, KCNJ16, GALNTL6,
GGTLC3, EPHX2, ZNF260, LY9, RIPOR2, CCDC179, ST8SIA2, DLL1, DAZAP2, RPP30, SYTL3, YTHDF2, SIRT1, POLR3GL, ANKRD34A, ZNF366, DCTN1, PSMC3IP, ATF7, OR9H1, PRKAG3, SLC3A2, KPLCE, CDYL, APOA4,
HTRA4, BEST1, PPP2R3C, CSNK1A1, CDC45, CABIN1, S100A9, BOC, TM9SF1, PECAM1, VIPR1, MYH15, WSCD2, FAM90A16, FAM90A9, FAM90A15, FAM90A20, FAM90A5, FAM90A13, FAM90A8, FAM90A18, FAM90A14, FAM90A3, HERC1, KRTAP26-1,
MTCL3, FAM180A, PTPRJ, LNX1, ST8SIA1, CNTLN, GNL3, PROX1, GADD45A, TERF1, HESX1, EXOSC7, DYRK3, PTX4, MAGIX, LRBA, ZNF730, MRAP, NFE2, OR5K1, CYP3A43, VPS11, D2HGDH, ADGRG4, ATP6V1B2,
SGPL1, MT1E, MRPL33, LCE2D, RORA, ACOX2, CALM1, CRYBB2, PTPN4, CD200R1, GZMK, SCYGR4, PSG7, NDUFS3, PRSS2, GIMAP6, DAND5, UBTFL1, TTC24, GH2, DFFA, ERMAP, CHRNB3, ST7L, GAGE12C,
GAGE1, GAGE13, GAGE12H, GAGE12J, GAGE12D, GAGE12E, GAGE12F, GAGE12G, GAGE2E, GAGE2A, WDR48, CARNS1, PPP2R5A, PTAFR, APELA, NPIPB13, TTF2, ZBTB38, NUP210L, RFC5, ZFP2, ZNF737, TCF12, SLC25A41, ANKRA2,
POTEJ, CTSG, CEACAM7, TRHDE, TLR9, SOFU1, SH2B3, OR4D6, IL21R, SYTL5, ZMYND15, NODAL, LURAP1L, TAS2R39, MYOZ2, GTF2I, DMRTA1, C5AR1, ACOD1, CFAP47, ESRP1, SLC18A2, ENPP5, MAPK8, PTPN2,
OR2A25, VWA3A, S100A12, ZNF34, RPS6KB1, OR5M1, PRAMEF7, ACAP1, CYTIP, ZNF843, HMOX1, IFI44, RNF146, MAP1LC3C, CKAP4, GJE1, AGA, SPATA6L, USP14, CAPN12, PCDHA10, ZDHHC2, CRACR2B, FMO3, P2RY13,
FOXD4L6, TNFRSF9, FBXL22, CA6, MYOCOS, ZNF211, FNIP2, PCDHGA6, AQP8, GLYATL1B, CARD18, CD33, ILDR1, FLT3LG, RAB23, GEMIN5, GKN2, SOS1, OR51B4, CD80, CTNNA2, CNOT4, GJC3, POTEF, ACSM4,
BPNT1, GTF3C4, SPPL2A, OR56A3, DHRS2, FAM149A, ELMO2, POTEA, FGA, ID2, GK3, MMP2, H2BK1, DIO2, CCDC39, SLC31A2, BTK, RPL36A, DNMBP, SERPINA6, HNRNPH2, NCR3, EXOC1, KCNN2, MOGAT3,
TCAF1, COA7, PRAM1, TIRAP, ARSK, SKIC3, OSBPL6, EIF3H, NDUFA9, AKAP3, PTBP2, AGAP3, TMED10, MCM10, EFCAB13, CLCN4, FABP6, ABCG1, ITGA10, OR14C36, SPANXN2, APOF, ALOXE3, UBE2NL, CSF2RB
